Organism: Homo sapiens
Source: miEAA, miRTarBase mature

microRNAs (1):
- hsa-miR-124-3p

microRNA set: OGFOD2
